# RAB11A

Organism: Homo sapiens
Source: Harmonizome dataset Pathway Commons Protein-Protein Interactions
Set type: interacting protein
Association: protein-protein associations from low-throughput or high-throughput protein-protein interaction data
Measurement: association by data aggregation

RAB11A, member RAS oncogene family. The protein encoded by this gene belongs to the Rab family of the small GTPase superfamily. It is associated with both constitutive and regulated secretory pathways, and may be involved in protein transport. Two transcript variants encoding different isoforms have been found for this gene. [provided by RefSeq, May 2011] (NCBI Entrez Gene Database, 8766)

Genes (1005):
ABHD12, ABO, ACACA, ACADVL, ACBD5, ACOT8, ACP1, ACSL1, ACSL3, ACSL4, ACSL5, ACSS2, ACTA2, ACTB, ACTG1, ACTN1, ACTN4, ACTR1A, ADAP1, ADD1, ADD3, AFG3L2, AGPS, AGR2, AHCY,
AHNAK, AHSG, AIFM1, AIMP1, AIP, AKAP8L, AKR7A2, AKT1, ALDH1B1, ALDH3A2, ALDOA, ALG1, ALYREF, ANAPC10, ANP32B, ANPEP, ANXA1, ANXA11, ANXA2, ANXA3, ANXA4, ANXA5, ANXA6, ANXA7, AP1B1,
AP2A2, AP2B1, AP3D1, AP3S1, APEX1, APMAP, APOL2, AQP2, ARCN1, ARF1, ARF3, ARF4, ARF5, ARF6, ARFGEF1, ARFGEF2, ARHGAP1, ARHGAP8, ARHGDIB, ARHGEF7, ARL1, ARL2, ARL8A, ARL8B, ARPC3,
ARRB1, ASAH1, ASPH, ATAD3A, ATAD3B, ATF2, ATP1A1, ATP1B3, ATP2A2, ATP2A3, ATP2B4, ATP4A, ATP5F1A, ATP5F1B, ATP5F1C, ATP5F1D, ATP5MF, ATP5MG, ATP5MK, ATP5PB, ATP5PD, ATP5PF, ATP5PO, ATP6V1A, ATP6V1B2,
ATP6V1C1, ATP6V1E1, ATP6V1H, ATR, ATXN10, ATXN2L, AUP1, AURKB, AXIN1, B3GAT3, B3GNT1, BABAM2, BAG2, BAG6, BASP1, BAX, BCAP31, BPNT1, BSG, BZW1, BZW2, C11ORF48, C11orf58, C1QBP, C3,
CACNA2D1, CAD, CALM1, CALR, CALU, CAND1, CANX, CAP1, CAPG, CAPRIN1, CAPZA1, CAPZA2, CAPZB, CASP10, CASP3, CBS, CCDC124, CCDC22, CCDC47, CCDC85C, CCNC, CCT2, CCT3, CCT4, CCT5,
CCT7, CD164, CD44, CD46, CD81, CD9, CDC42, CDC42BPB, CDH1, CDIPT, CDK1, CDK19, CDK4, CEP43, CEPT1, CERS1, CES2, CFL1, CFTR, CHCHD3, CHCHD6, CHMP1B, CHMP2A, CHMP3, CHMP4B,
CHP1, CIP2A, CLCC1, CLDN3, CLIC1, CLINT1, CLPB, CLPP, CLPTM1, CLPX, CLTA, CLTC, CLTCL1, CNN2, CNOT9, COASY, COG1, COG4, COG6, COLGALT1, COMMD5, COMT, COPA, COPB1, COPB2,
COPG1, COPG2, COPS2, COPS3, COPS4, COPS5, COPS6, COPS7A, COPS7B, COPS8, COPZ1, COX17, COX4I1, COX5A, COX6C, COXFA4, CPNE1, CPT1A, CPT2, CS, CSE1L, CSK, CST4, CSTF1, CTNNB1,
CTNND1, CTTN, CUL2, CUL3, CUL4A, CXCR2, CYB5B, CYB5R3, CYC1, CYCS, CYFIP1, CYP51A1, CYSTM1, CYTH1, CYTH2, CYTH3, DAD1, DCTN2, DDB1, DDOST, DDX20, DDX39B, DES, DHCR7, DHRS7,
DHRS7B, DIAPH1, DLD, DLL1, DNAAF5, DNAJA1, DNAJA2, DNAJA4, DNAJB12, DNAJC11, DNAJC7, DNM1L, DNM2, DOCK1, DOCK5, DPM1, DRG1, DSTN, DTNBP1, DTYMK, DUSP23, DYNC1H1, DYNC1I2, DYNC1LI1, DYNC1LI2,
E2F1, ECPAS, EEF1B2, EEF1D, EEF1G, EEF2, EFHD2, EHD1, EHD4, EIF2S1, EIF4A1, EIF5A, ELAVL1, ELMO1, ELOB, ELOC, EMD, EML4, ENO1, EPB41, EPB41L2, EPCAM, EPHX1, EPRS1, ERAP1,
ERLIN2, ERO1A, ERP29, ESYT1, ESYT2, ETHE1, EVI5, EXOC1, EXOC2, EXOC3, EXOC4, EXOC5, EXOC6, EXOC7, EXOC8, EZR, FAF2, FAM162A, FAM186B, FANCD2, FANCI, FAR1, FAR2, FASN, FCSK,
FDFT1, FEN1, FH, FIG4, FKBP8, FLNA, FLNB, FLNC, FN1, FNTA, FNTB, FSCN1, FTSJ1, FUBP1, G3BP1, G6PD, GANAB, GAPDH, GBE1, GCN1, GDI1, GDI2, GDPD1, GET3, GET4,
GID8, GIGYF1, GLMN, GLS, GLUD1, GLUD2, GNB2, GNB3, GNE, GNPAT, GOLGA2, GPA33, GPAT4, GPN1, GRIA1, GRIA2, GRPEL1, GSK3B, GSTP1, GTF3C3, GTF3C5, HACD3, HADHA, HADHB, HAX1,
HBA2, HDAC1, HEATR1, HECTD1, HGS, HK1, HLA-A, HLA-B, HLA-C, HLA-H, HM13, HMGB1, HNF4A, HNRNPD, HNRNPDL, HNRNPH1, HNRNPK, HNRNPM, HSD17B12, HSD17B4, HSDL2, HSP90AA1, HSP90AB1, HSP90B1, HSPA1B,
HSPA1L, HSPA5, HSPA6, HSPA8, HSPB1, HSPBP1, HSPD1, HSPE1, HSPH1, HUWE1, IARS1, IFIT5, IFRD1, IKBKE, IKBKG, ILF3, IMMT, IMPDH2, IPO4, IPO5, IPO7, IPO8, IQGAP1, IQGAP2, IQGAP3,
IRAK1, IRS4, ITGA2, ITGA3, ITGA6, ITGB1, ITGB4, KAT2B, KCNH1, KCNH2, KHDRBS1, KIF5A, KIF5B, KLC1, KLC4, KLHDC2, KNTC1, KPNA2, KPNB1, KRAS, KRT18, KRT7, KRT8, KRTCAP2, LAMP1,
LAP3, LASP1, LBR, LDHA, LDHB, LETM1, LGALS3, LGALS4, LIMS1, LLGL2, LMAN1, LMAN2, LMBR1, LPCAT1, LRP6, LRPPRC, LRRC57, LRRC59, LRRFIP1, LTN1, LYPLAL1, M6PR, MAD2L1, MAGED2, MAIP1,
MAP4, MAP7, MAPK1, MAPK3, MAPK8, MARCKS, MARCKSL1, MARS1, MAX, MCM3, MDH2, MDM2, MDN1, ME2, MED12, MED13, MED13L, MED14, MED15, MED16, MED17, MED20, MED23, MED24, MED25,
MED26, MED27, MED29, MED4, MED8, MED9, MINPP1, MLF2, MLLT11, MMS19, MOGS, MON2, MROH1, MSN, MTA2, MTDH, MTX1, MVB12A, MX1, MYC, MYDGF, MYH10, MYH11, MYH14, MYH9,
MYL12A, MYL12B, MYL6, MYL6B, MYO18A, MYO1B, MYO1C, MYO1D, MYO1E, MYO1F, MYO5A, MYO5B, MYO6, NAA15, NACA, NADSYN1, NAP1L1, NAP1L4, NCAPG, NCKAP1, NCLN, NDUFA13, NDUFA5, NDUFA8, NDUFAF3,
NDUFAF4, NDUFS2, NDUFS3, NDUFS7, NEDD4, NIPSNAP1, NIPSNAP2, NLRX1, NME2P1, NOMO1, NOMO3, NOP58, NPM1, NSDHL, NSF, NTPCR, NUCLEOLIN, NUDC, NUDT4, NUP205, NUP210, NUP93, OAT, OLA1, OPTN,
OSBP, OSBPL8, OXSR1, P4HB, PABPC1, PAICS, PARK7, PARP1, PCBP1, PCBP2, PCNA, PCYOX1, PDCD10, PDCD6, PDIA3, PDIA4, PDS5A, PDXK, PDZD8, PFKFB2, PFKL, PFKM, PFKP, PFN1, PGAM1,
PGAM5, PGK1, PGRMC1, PGRMC2, PHACTR4, PHB1, PHB2, PHGDH, PHLDB1, PIGS, PIKFYVE, PIP, PIP4K2C, PITPNB, PKM, PKN2, PLA2G4A, PLAA, PLCB3, PLCD3, PLEC, PLEK2, PLIN3, PLLP, PLS1,
PLXNB2, PNKD, POLDIP2, POLR2A, POLR2B, POLR2H, POTEE, PPIA, PPIB, PPIF, PPL, PPP1CA, PPP2CA, PPP2CB, PPP2R1A, PPP2R1B, PPP2R2A, PPP2R5C, PPP2R5E, PPP5C, PPP6C, PPT1, PRDX1, PRDX2, PRDX3,
PRDX5, PRKAR2A, PRKCA, PRKCB, PRKCE, PRKDC, PRPS2, PRRC1, PSEN1, PSEN2, PSMC6, PSMD2, PSMD6, PTER, PTGES2, PTGFRN, PTGIR, PTOV1, PTPN1, PTPN9, PTRH2, PYCR2, PYGB, RAB10, RAB11B,
RAB11FIP1, RAB11FIP2, RAB11FIP3, RAB11FIP4, RAB11FIP5, RAB14, RAB15, RAB18, RAB1A, RAB1B, RAB21, RAB2A, RAB2B, RAB3IL1, RAB3IP, RAB4A, RAB5A, RAB5B, RAB5C, RAB6A, RAB7A, RAB8A, RABGGTB, RABL6, RAC1,
RAC2, RACK1, RAD23A, RAD23B, RAI14, RALA, RALB, RAN, RANBP1, RANBP9, RANGAP1, RAP1A, RBBP4, RCC2, RCHY1, RCN2, RDH11, RDH13, RDX, REPS1, RFC3, RFT1, RHEB, RHOC, RHOG,
RIGI, RPL12, RPL13, RPL14, RPL15, RPL17, RPL18, RPL19, RPL21, RPL22, RPL23, RPL23A, RPL26, RPL27, RPL29, RPL3, RPL35, RPL36, RPL4, RPL5, RPL6, RPL7, RPL8, RPLP1, RPLP2,
RPN1, RPN2, RPRD1B, RPS14, RPS27, RPS28, RPS3A, RPS4X, RPS6, RPSA, RRAS, RSU1, RTN4, RUVBL1, RUVBL2, S100A10, S100A11, S100A2, S100A9, SACM1L, SAMHD1, SAR1A, SAR1B, SARNP, SART3,
SCAMP3, SCCPDH, SCFD1, SCO2, SCP2, SDF4, SDHA, SEC13, SEC22B, SEC23A, SEC31A, SEC61A1, SEC61B, SELENBP1, SEPTIN11, SEPTIN2, SEPTIN7, SEPTIN9, SERBP1, SERPINB1, SERPINB6, SERPINH1, SET, SETD3, SFN,
SFXN1, SGPL1, SGTA, SH3GL2, SHMT2, SKP1, SLC16A1, SLC1A5, SLC25A1, SLC25A10, SLC25A11, SLC25A12, SLC25A13, SLC25A18, SLC25A24, SLC25A3, SLC25A4, SLC25A5, SLC25A6, SLC2A1, SLC37A4, SLC3A2, SLC7A5, SLK, SMC1A,
SMC3, SMC4, SMG1, SNAPIN, SNRPF, SNX1, SNX2, SNX5, SORBS1, SPAG5, SPTAN1, SPTBN1, SPTLC1, SPTLC2, SQOR, SRP14, SRP54, SRP68, SRP72, SRP9, SRPK1, SRPRB, SRSF2, SSR1, SSR3,
SSR4, SSRP1, ST13, ST13P4, STARD10, STAT1, STAT2, STAT3, STIP1, STOML2, STRN, STRN3, STT3A, STT3B, STUB1, STX3, STX4, STX7, STXBP5, SUCLA2, SUPT16H, SV2A, SYNGR1, SYNJ2BP, TACSTD2,
TAF1, TAGLN2, TALDO1, TARS2, TBC1D14, TBC1D15, TBC1D4, TBCD, TBXA2R, TCP1, TDP2, TECR, TFRC, TIMM10, TIMM23, TIMM50, TIMM9, TKFC, TLN1, TM9SF2, TM9SF4, TMED10, TMED2, TMED9, TMEM109,
TMEM161A, TMEM205, TMEM33, TMOD2, TMOD3, TMPO, TMX1, TNPO1, TNPO2, TNPO3, TNS2, TOMM22, TOMM70, TOR1AIP1, TP53I3, TPD52, TPD52L2, TPI1, TPM1, TPM3, TPM4, TPT1, TRADD, TRAF6, TRAFD1,
TRAP1, TRAPPC3, TRIM28, TRIP13, TSPAN8, TTC1, TTC39B, TTI1, TUBA1B, TUBA1C, TUBB, TUBB2A, TUBB3, TUBB4A, TUBB4B, TUBB6, TUFM, TXN, TXNDC5, TYRP1, UBA1, UBC, UBE2C, UBE2N, UBE2O,
UBE3C, UBQLN1, UBQLN2, UBXN1, UCK2, UFL1, UNC45A, UQCR10, UQCRC1, UQCRC2, USO1, USP7, VAC14, VAMP3, VAPA, VAT1, VCP, VDAC1, VDAC2, VDAC3, VHL, VIM, VIPAS39, VPS35, VPS4B,
VPS51, VSNL1, VTA1, WASF2, WASHC2C, WASHC3, WASHC4, WDR11, WDR44, WNK1, WRNIP1, XPO1, XPO4, XPO5, XPO7, XPOT, XRCC5, YBX1, YME1L1, YWHAB, YWHAE, YWHAG, YWHAQ, YWHAZ, ZC3H15,
ZFYVE27, ZMPSTE24, ZNG1F, ZW10, ZWILCH

Link: http://www.ncbi.nlm.nih.gov/gene/8766
